BL456 (TCERG1)
Homo sapiens, Harmonizome dataset NURSA Protein Complexes

Set type: protein complex
Association: protein-protein complex associations by identification of protein in complex recovered using IP-MS
Measurement: protein complex by immuno-precipitation followed by mass spectrometry

Genes (145):
- MSH2 (mutS homolog 2)
- CACNA1A (calcium voltage-gated channel subunit alpha1 A)
- HSPA5 (heat shock protein family A (Hsp70) member 5)
- PCBP1 (poly(rC) binding protein 1)
- HSPA2 (heat shock protein family A (Hsp70) member 2)
- PRPF31 (pre-mRNA processing factor 31)
- KPNA5 (karyopherin subunit alpha 5)
- KDM1A (lysine demethylase 1A)
- GATAD2A (GATA zinc finger domain containing 2A)
- RFC1 (replication factor C subunit 1)
- NOLC1 (nucleolar and coiled-body phosphoprotein 1)
- JUP (junction plakoglobin)
- HNRNPU (heterogeneous nuclear ribonucleoprotein U)
- RRN3 (RNA polymerase I transcription factor RRN3)
- RPRD2 (regulation of nuclear pre-mRNA domain containing 2)
- TUBB4B (tubulin beta 4B class IVb)
- DDX5 (DEAD-box helicase 5)
- RUVBL2 (RuvB like AAA ATPase 2)
- HSPD1 (heat shock protein family D (Hsp60) member 1)
- SRRM2 (serine/arginine repetitive matrix 2)
- PTBP1 (polypyrimidine tract binding protein 1)
- LMNA (lamin A/C)
- CCAR2 (cell cycle and apoptosis regulator 2)
- SLC46A3 (solute carrier family 46 member 3)
- UBAP2L (ubiquitin associated protein 2 like)
- DDX17 (DEAD-box helicase 17)
- SMC3 (structural maintenance of chromosomes 3)
- KPNA6 (karyopherin subunit alpha 6)
- DCD (dermcidin)
- NACC1 (nucleus accumbens associated 1)
- RFC3 (replication factor C subunit 3)
- SFPQ (splicing factor proline and glutamine rich)
- TUBB (tubulin beta class I)
- RPLP0 (ribosomal protein lateral stalk subunit P0)
- SMARCA5 (SNF2 related chromatin remodeling ATPase 5)
- TCOF1 (treacle ribosome biogenesis factor 1)
- RPL11 (ribosomal protein L11)
- ANXA2 (annexin A2)
- DDX21 (DExD-box helicase 21)
- RPL8 (ribosomal protein L8)
- SLC38A12 (solute carrier family 38 member 12)
- ZFC3H1 (zinc finger C3H1-type containing)
- DDX47 (DEAD-box helicase 47)
- HSPA1B (heat shock protein family A (Hsp70) member 1B)
- LIMS2 (LIM zinc finger domain containing 2)
- ARHGEF2 (Rho/Rac guanine nucleotide exchange factor 2)
- PCBP2 (poly(rC) binding protein 2)
- GTF2I (general transcription factor IIi)
- API5 (apoptosis inhibitor 5)
- PKP3 (plakophilin 3)
- KPNB1 (karyopherin subunit beta 1)
- XPO4 (exportin 4)
- RPAP3 (RNA polymerase II associated protein 3)
- MKI67 (marker of proliferation Ki-67)
- PUF60 (poly(U) binding splicing factor 60)
- TUBA1C (tubulin alpha 1c)
- GOPC (golgi associated PDZ and coiled-coil motif containing)
- TPR (translocated promoter region, nuclear basket protein)
- DDX52 (DExD-box helicase 52)
- TUBB7P (tubulin beta 7 pseudogene)
- RIF1 (replication timing regulatory factor 1)
- MTA2 (metastasis associated 1 family member 2)
- MYO1E (myosin IE)
- TCERG1 (transcription elongation regulator 1)
- TMPO (thymopoietin)
- NDRG1 (N-myc downstream regulated 1)
- RUVBL1 (RuvB like AAA ATPase 1)
- DDX3Y (DEAD-box helicase 3 Y-linked)
- FLNA (filamin A)
- RACGAP1 (Rac GTPase activating protein 1)
- NPM1 (nucleophosmin 1)
- MAN2A2 (mannosidase alpha class 2A member 2)
- RFC2 (replication factor C subunit 2)
- FRYL (FRY like transcription coactivator)
- EIF4A2 (eukaryotic translation initiation factor 4A2)
- GTF2IRD1 (GTF2I repeat domain containing 1)
- WTAP (WT1 associated protein)
- BARD1 (BRCA1 associated RING domain 1)
- HNRNPLL (heterogeneous nuclear ribonucleoprotein L like)
- TRMT6 (tRNA methyltransferase 6 non-catalytic subunit)
- CCT4 (chaperonin containing TCP1 subunit 4)
- NUCLEOLIN (nucleolin multifunctional protein)
- CDC42EP4 (CDC42 effector protein 4)
- USH2A (usherin)
- FBXO11 (F-box protein 11)
- EEF1A2 (eukaryotic translation elongation factor 1 alpha 2)
- DDX39A (DExD-box helicase 39A)
- TUBA3E (tubulin alpha 3e)
- NR3C1 (nuclear receptor subfamily 3 group C member 1)
- EEF1A1 (eukaryotic translation elongation factor 1 alpha 1)
- SNRNP200 (small nuclear ribonucleoprotein U5 subunit 200)
- SEPTIN9 (septin 9)
- NUMA1 (nuclear mitotic apparatus protein 1)
- MLH1 (mutL homolog 1)
- HSPA1L (heat shock protein family A (Hsp70) member 1 like)
- TOP1 (DNA topoisomerase I)
- HSPA6 (heat shock protein family A (Hsp70) member 6)
- CDKN2AIP (CDKN2A interacting protein)
- CEP290 (centrosomal protein 290)
- EEF1G (eukaryotic translation elongation factor 1 gamma)
- RBBP7 (RB binding protein 7, chromatin remodeling factor)
- RXRB (retinoid X receptor beta)
- EFTUD2 (elongation factor Tu GTP binding domain containing 2)
- HCFC1 (host cell factor C1)
- HNRNPH1 (heterogeneous nuclear ribonucleoprotein H1)
- TCERG1L (transcription elongation regulator 1 like)
- SMARCE1 (SWI/SNF related BAF chromatin remodeling complex subunit E1)
- KIFC1 (kinesin family member C1)
- CUL1 (cullin 1)
- BLM (BLM RecQ like helicase)
- DHX9 (DExH-box helicase 9)
- XRCC6 (X-ray repair cross complementing 6)
- WRNIP1 (WRN helicase interacting protein 1)
- ATP5PB (ATP synthase peripheral stalk-membrane subunit b)
- GTF3C5 (general transcription factor IIIC subunit 5)
- HSP90AA1 (heat shock protein 90 alpha family class A member 1)
- VIM (vimentin)
- TUBB6 (tubulin beta 6 class V)
- RPA1 (replication protein A1)
- HSP90AB1 (heat shock protein 90 alpha family class B member 1)
- STAT4 (signal transducer and activator of transcription 4)
- GIGYF2 (GRB10 interacting GYF protein 2)
- POLDIP3 (DNA polymerase delta interacting protein 3)
- IGFBP3 (insulin like growth factor binding protein 3)
- EXOSC10 (exosome component 10)
- LRRC40 (leucine rich repeat containing 40)
- TOP2A (DNA topoisomerase II alpha)
- DDX41 (DEAD-box helicase 41)
- MATR3 (matrin 3)
- TUBB2A (tubulin beta 2A class IIa)
- EIF4A3 (eukaryotic translation initiation factor 4A3)
- REXO4 (RNA exonuclease 4)
- POLR1E (RNA polymerase I subunit E)
- CKAP5 (cytoskeleton associated protein 5)
- NOP56 (NOP56 ribonucleoprotein)
- RANGAP1 (Ran GTPase activating protein 1)
- KPNA1 (karyopherin subunit alpha 1)
- MYH9 (myosin heavy chain 9)
- ACTL6A (actin like 6A)
- HSPA8 (heat shock protein family A (Hsp70) member 8)
- LOC100132686 (uncharacterized LOC100132686)
- CCT5 (chaperonin containing TCP1 subunit 5)
- DSP (desmoplakin)
- MAD1L1 (mitotic arrest deficient 1 like 1)
- PARP1 (poly(ADP-ribose) polymerase 1)
